# cAMP binding

Organism: Gallus gallus
Source: Gene Ontology annotations
Aspect: molecular function
Evidence codes: IBA biological aspect of ancestor; IEA electronic annotation; ISS sequence or structural similarity

Binding to cAMP, the nucleotide cyclic AMP (adenosine 3',5'-cyclophosphate).

Genes annotated directly (5):
- BVES (blood vessel epicardial substance): enables, IBA; IEA
- POPDC2 (popeye domain containing 2): enables, IBA
- PRKAR1A (protein kinase cAMP-dependent type I regulatory subunit alpha): enables, ISS; IBA; IEA
- PRKAR2A (protein kinase cAMP-dependent type II regulatory subunit alpha): enables, IBA
- PRKAR2B (protein kinase cAMP-dependent type II regulatory subunit beta): enables, IBA

Genes annotated directly: enables, IEA (8):
- PDE10A (phosphodiesterase 10A)
- RAPGEF2 (Rap guanine nucleotide exchange factor 2)
- CNGA1 (cyclic nucleotide gated channel subunit alpha 1)
- HCN1 (hyperpolarization activated cyclic nucleotide gated potassium channel 1)
- PDE4D (phosphodiesterase 4D)
- PDE4B (phosphodiesterase 4B)
- NME3 (NME/NM23 nucleoside diphosphate kinase 3)
- POPDC3 (popeye domain containing 3)

Identifier: GO:0030552
Synonyms: 3',5' cAMP binding; 3',5'-cAMP binding; adenosine 3',5'-cyclophosphate binding; cyclic AMP binding
Parent terms: is a cyclic nucleotide binding; is a adenyl ribonucleotide binding; is a anion binding
